GO term: kidney development
Species: Gallus gallus
Database: Gene Ontology annotations
Description: The process whose specific outcome is the progression of the kidney over time, from its formation to the mature structure. The kidney is an organ that filters the blood and/or excretes the end products of body metabolism in the form of urine.
Identifier: GO:0001822
Parent terms: is a animal organ development; part of renal system development
Child terms with annotated genes: metanephros development (35); mesonephros development (33); cell migration involved in kidney development (1); pronephros development (5); kidney morphogenesis (35); cell differentiation involved in kidney development (20); kidney vasculature development (11); nephron development (56); collecting duct development (5); juxtaglomerular apparatus development (1); kidney epithelium development (55); kidney mesenchyme development (5); cell proliferation involved in kidney development (6); kidney smooth muscle tissue development (1)
Aspect: biological process
Evidence codes: IBA biological aspect of ancestor; IEA electronic annotation; IEP expression pattern; IMP mutant phenotype; ISS sequence or structural similarity

Genes annotated directly (8):
- ACE (angiotensin I converting enzyme): involved in, ISS
- AGTR1 (angiotensin II receptor type 1): involved in, IBA; IEA
- C1GALT1 (core 1 synthase, glycoprotein-N-acetylgalactosamine 3-beta-galactosyltransferase 1): involved in, ISS
- GATA3 (GATA binding protein 3): involved in, ISS; IEA
- LHX1 (LIM homeobox 1): involved in, ISS
- NPHP3 (nephrocystin 3): involved in, IBA; IEA
- PROX1 (prospero homeobox 1): involved in, IEP PMID:11789987; IEA
- SIM1 (SIM bHLH transcription factor 1): involved in, IMP PMID:10021330

Genes annotated directly: involved in, IEA (27):
- AGT (angiotensinogen)
- ARL13B (ADP ribosylation factor like GTPase 13B)
- BLOC1S6 (biogenesis of lysosomal organelles complex 1 subunit 6)
- BMP4 (bone morphogenetic protein 4)
- BMP6 (bone morphogenetic protein 6)
- CBWD1 (COBW domain containing 1)
- CENPF (centromere protein F)
- CUL3 (cullin 3)
- EXOC5 (exocyst complex component 5)
- HNF1B (HNF1 homeobox B)
- HSPB11 (heat shock protein family B (small) member 11)
- IFT27 (intraflagellar transport 27)
- ITGA8 (integrin subunit alpha 8)
- LRP2 (LDL receptor related protein 2)
- LRP4 (LDL receptor related protein 4)
- PCSK5 (proprotein convertase subtilisin/kexin type 5)
- PCSK9 (proprotein convertase subtilisin/kexin type 9)
- PKD1 (polycystin 1, transient receptor potential channel interacting)
- SALL1 (spalt like transcription factor 1)
- SLIT2 (slit guidance ligand 2)
- STRA6 (stimulated by retinoic acid 6)
- SULF1 (sulfatase 1)
- SULF2 (sulfatase 2)
- TGFB2 (transforming growth factor beta 2)
- TRAF3IP1 (ubiquitin specific peptidase 40)
- WFS1 (wolframin ER transmembrane glycoprotein)
- WT1 (Wilms tumor 1)

Genes annotated directly: involved in, IBA (4):
CEP290, GREB1L, IFT88, INVS

Further genes annotated to more specific terms (73):
SHH, KLHL3, PROM1, FGF10, ITGA3, EPCAM, IRX1, ARG2, PLCE1, TMEM59L, PECAM1, VANGL2, SMAD6, AGTR2, CER1, PRKX, COL4A3, NOTCH1, SFRP1, POU3F3, GPC3, WNT4, ENPEP, TCF21, HS3ST3A1,
LGR4, NPHS2, NUP107, A0A8V0XY91, PTPRO, SMO, NKX3-1, NUP85, EMX2, HES1, RET, NUP133, ACTA2, FOXJ1, MYO1E, IRX2, WNK4, SOX9, PAX2, SEC61A1, SMAD5, LRRK2, BMP7, DLL1, BASP1,
OSR2, JAG1, FGF1, PDGFRB, GREM1, WNT11, FGF2, AQP1, AQP2, FGF8, KIF26B, GDF6, GDNF, LMX1B, A0A8V1A7R6, NOTCH2, HEYL, NOG, SIX5, OSR1, CD34, PTCH1, BMP2
